Gene set: GOBP_REGULATION_OF_AXONOGENESIS
Species: Homo sapiens
Database: MSigDB 2026.2.Hs, GO biological process
Description: regulation of axonogenesis
Exact source: GO:0050770

Members (105):
- ADCY10 (adenylate cyclase 10)
- ADNP (activity dependent neuroprotector homeobox)
- AMIGO1 (adhesion molecule with Ig like domain 1)
- ANAPC2 (anaphase promoting complex subunit 2)
- ARHGAP35 (Rho GTPase activating protein 35)
- ARHGAP4 (Rho GTPase activating protein 4)
- BCL11A (BCL11 transcription factor A)
- BDNF (brain derived neurotrophic factor)
- BMPR2 (bone morphogenetic protein receptor type 2)
- BRSK1 (BR serine/threonine kinase 1)
- BRSK2 (BR serine/threonine kinase 2)
- CDH1 (cadherin 1)
- CDH2 (cadherin 2)
- CDKL3 (cyclin dependent kinase like 3)
- CDKL5 (cyclin dependent kinase like 5)
- CHN1 (chimerin 1)
- CHODL (chondrolectin)
- CXCL12 (C-X-C motif chemokine ligand 12)
- DCC (DCC netrin 1 receptor)
- DIP2B (DIP2 acetate--CoA ligase B (putative))
- DISC1 (DISC1 scaffold protein)
- DSCAM (DS cell adhesion molecule)
- EFNA5 (ephrin A5)
- EFNB3 (ephrin B3)
- EPHA4 (EPH receptor A4)
- EPHA7 (EPH receptor A7)
- EPHB3 (EPH receptor B3)
- FGF13 (fibroblast growth factor 13)
- GDI1 (GDP dissociation inhibitor 1)
- GOLGA4 (golgin A4)
- GSK3B (glycogen synthase kinase 3 beta)
- ISLR (immunoglobulin superfamily containing leucine rich repeat)
- ISLR2 (immunoglobulin superfamily containing leucine rich repeat 2)
- JUP (junction plakoglobin)
- KIAA0319 (KIAA0319)
- KIF13B (kinesin family member 13B)
- L1CAM (L1 cell adhesion molecule)
- LIMK1 (LIM domain kinase 1)
- LRP4 (LDL receptor related protein 4)
- LRRC4C (leucine rich repeat containing 4C)
- MACF1 (microtubule actin crosslinking factor 1)
- MAG (myelin associated glycoprotein)
- MAP1B (microtubule associated protein 1B)
- MAP2 (microtubule associated protein 2)
- MAP3K13 (mitogen-activated protein kinase kinase kinase 13)
- MAP6 (microtubule associated protein 6)
- MAPT (microtubule associated protein tau)
- MARK2 (microtubule affinity regulating kinase 2)
- MCF2 (MCF.2 cell line derived transforming sequence)
- MEGF8 (multiple EGF like domains 8)
- METRN (meteorin, glial cell differentiation regulator)
- MT3 (metallothionein 3)
- NRDC (nardilysin convertase)
- NRP1 (neuropilin 1)
- NTN1 (netrin 1)
- NTRK2 (neurotrophic receptor tyrosine kinase 2)
- PAFAH1B1 (platelet activating factor acetylhydrolase 1b regulatory subunit 1)
- PAK1 (p21 (RAC1) activated kinase 1)
- PAK2 (p21 (RAC1) activated kinase 2)
- PAK3 (p21 (RAC1) activated kinase 3)
- PLXNB1 (plexin B1)
- PLXNB2 (plexin B2)
- PLXNB3 (plexin B3)
- PLXNC1 (plexin C1)
- PLXND1 (plexin D1)
- POU4F2 (POU class 4 homeobox 2)
- PTEN (phosphatase and tensin homolog)
- PTPRS (protein tyrosine phosphatase receptor type S)
- RGMA (repulsive guidance molecule BMP co-receptor a)
- RNF6 (ring finger protein 6)
- ROBO1 (roundabout guidance receptor 1)
- ROBO2 (roundabout guidance receptor 2)
- ROBO3 (roundabout guidance receptor 3)
- RTN4 (reticulon 4)
- RTN4R (reticulon 4 receptor)
- RUFY3 (RUN and FYVE domain containing 3)
- SEMA3G (semaphorin 3G)
- SEMA4D (semaphorin 4D)
- SEMA5A (semaphorin 5A)
- SEMA6C (semaphorin 6C)
- SEMA6D (semaphorin 6D)
- SEMA7A (semaphorin 7A (JohnMiltonHagen blood group))
- SHOX2 (SHOX homeobox 2)
- SHTN1 (shootin 1)
- SIPA1L1 (signal induced proliferation associated 1 like 1)
- SKIL (SKI like proto-oncogene)
- SLIT1 (slit guidance ligand 1)
- SLIT2 (slit guidance ligand 2)
- SLITRK1 (SLIT and NTRK like family member 1)
- SMURF1 (SMAD specific E3 ubiquitin protein ligase 1)
- SPP1 (secreted phosphoprotein 1)
- THY1 (Thy-1 cell surface antigen)
- TIAM1 (TIAM Rac1 associated GEF 1)
- TIAM2 (TIAM Rac1 associated GEF 2)
- TRAK1 (trafficking kinesin protein 1)
- TRAK2 (trafficking kinesin protein 2)
- TRIM46 (tripartite motif containing 46)
- TRPC5 (transient receptor potential cation channel subfamily C member 5)
- TRPV2 (transient receptor potential cation channel subfamily V member 2)
- TWF2 (twinfilin actin binding protein 2)
- ULK1 (unc-51 like autophagy activating kinase 1)
- ULK2 (unc-51 like autophagy activating kinase 2)
- VEGFA (vascular endothelial growth factor A)
- VIM (vimentin)
- ZFYVE27 (zinc finger FYVE-type containing 27)
